# DNA damage checkpoint signaling

Organism: Xenopus tropicalis
Source: Gene Ontology annotations
Aspect: biological process
Evidence codes: IBA biological aspect of ancestor; IEA electronic annotation; ISS sequence or structural similarity

A signal transduction process that contributes to a DNA damage checkpoint.

Genes annotated directly (3):
- donson (downstream neighbor of SON): acts upstream of or within, ISS
- rad1 (RAD1 checkpoint DNA exonuclease): acts upstream of or within, IEA | involved in, IBA
- rhno1 (RAD9-HUS1-RAD1 interacting nuclear orphan 1): acts upstream of or within, IEA | involved in, IBA

Genes annotated directly: acts upstream of or within, IEA (8):
- rad17 (RAD17 checkpoint clamp loader component)
- rad9b (RAD9 checkpoint clamp component B)
- rad9a (RAD9 checkpoint clamp component A)
- atm (ATM serine/threonine kinase)
- hus1 (HUS1 checkpoint clamp component)
- chek1 (checkpoint kinase 1)
- eif2ak4 (eukaryotic translation initiation factor 2 alpha kinase 4)
- atrip (ATR interacting protein)

Genes annotated directly: involved in, IBA (4):
dot1l, usp28, atr, tp53bp1

Further genes annotated to more specific terms (21):
- babam1 (BRISC and BRCA1 A complex member 1)
- babam2 (BRISC and BRCA1 A complex member 2)
- eme2 (essential meiotic structure-specific endonuclease subunit 2)
- abraxas1 (abraxas 1, BRCA1 A complex subunit)
- wac (WW domain containing adaptor with coiled-coil)
- chek2 (checkpoint kinase 2)
- topbp1 (DNA topoisomerase II binding protein 1)
- clspn (claspin)
- mre11 (MRE11 homolog, double strand break repair nuclease)
- mus81 (MUS81 structure-specific endonuclease subunit)
- plk1 (polo like kinase 1)
- eme1 (essential meiotic structure-specific endonuclease 1)
- nbn (nibrin)
- fbxo31 (F-box protein 31)
- cdc7 (cell division cycle 7)
- brcc3 (BRCA1/BRCA2-containing complex subunit 3)
- cdk1 (cyclin-dependent kinase 1)
- uimc1 (ubiquitin interaction motif containing 1)
- brca1 (breast cancer 1)
- fancd2 (FA complementation group D2)
- dtl (denticleless E3 ubiquitin protein ligase homolog)

Identifier: GO:0000077
Synonyms: DNA damage checkpoint; signal transduction involved in DNA damage checkpoint
Parent terms: is a DNA integrity checkpoint signaling; is a signal transduction in response to DNA damage
Child terms with annotated genes: mitotic DNA damage checkpoint signaling (26)
